positive regulation of spindle assembly
Rattus norvegicus, Gene Ontology annotations

Any process that activates or increases the frequency, rate or extent of spindle assembly.

Identifier: GO:1905832
Synonyms: positive regulation of bipolar spindle biosynthesis; positive regulation of bipolar spindle formation; positive regulation of spindle biosynthesis; positive regulation of spindle formation; up regulation of bipolar spindle biosynthesis; up regulation of bipolar spindle formation
Parent terms: is a positive regulation of cytoskeleton organization; is a positive regulation of cell cycle process; is a regulation of spindle assembly; is a positive regulation of organelle assembly
Regulates: positively regulates spindle assembly
Aspect: biological process
Evidence codes: IEA electronic annotation; ISO sequence orthology; ISS sequence or structural similarity

Genes annotated directly (5):
- Dync1h1 (dynein cytoplasmic 1 heavy chain 1): involved in, ISS; ISO
- Gpsm2 (G-protein signaling modulator 2): involved in, ISO
- Mapk15 (mitogen-activated protein kinase 15): involved in, ISO
- Numa1 (nuclear mitotic apparatus protein 1): involved in, IEA; ISO
- Spag5 (sperm associated antigen 5): involved in, ISO
